SM1R.a
Caenorhabditis elegans, Alliance of Genome Resources curated wild-type expression

post-embryonic cell of pedigree SM1R.a

Identifier: WBbt:0007298
Parent terms: is a post-embryonic cell

Genes expressed here (1):
- dig-1 (Mesocentin): (Nematoda Life Stage, in situ reporter) PMID:16887823
